Organism: Mus musculus
Source: miEAA, TransmiR Transcription factors precursor

microRNAs (588):
mmu-mir-7653, mmu-mir-7670, mmu-mir-142a, mmu-mir-1839, mmu-mir-7080, mmu-mir-1b, mmu-mir-5132, mmu-mir-713, mmu-mir-7008, mmu-mir-7687, mmu-mir-7233, mmu-mir-1199, mmu-mir-6371, mmu-mir-7671, mmu-mir-1271, mmu-mir-6966, mmu-mir-3569, mmu-mir-693, mmu-mir-6998, mmu-mir-5135, mmu-mir-496b, mmu-mir-6929, mmu-mir-7011, mmu-mir-6914, mmu-mir-1843b,
mmu-mir-6943, mmu-mir-7662, mmu-mir-7094-2, mmu-mir-7024, mmu-mir-3057, mmu-mir-7069, mmu-mir-6981, mmu-mir-6922, mmu-mir-25, mmu-mir-6913, mmu-mir-12191, mmu-mir-1981, mmu-mir-1291, mmu-mir-29b-2, mmu-mir-6391, mmu-mir-6385, mmu-mir-671, mmu-mir-21c, mmu-mir-698, mmu-mir-5625, mmu-mir-142b, mmu-mir-3065, mmu-mir-12202, mmu-mir-6345, mmu-mir-8101,
mmu-mir-1905, mmu-mir-1192, mmu-mir-6238, mmu-mir-483, mmu-mir-3089, mmu-mir-7646, mmu-mir-8109, mmu-mir-182, mmu-mir-5122, mmu-mir-96, mmu-mir-7b, mmu-mir-695, mmu-mir-7044, mmu-mir-7082, mmu-mir-6971, mmu-mir-6932, mmu-mir-7049, mmu-mir-5114, mmu-mir-6963, mmu-mir-7090, mmu-mir-101c, mmu-mir-3058, mmu-mir-7084, mmu-mir-1983, mmu-mir-6995,
mmu-mir-7036a, mmu-mir-8094, mmu-mir-344b, mmu-mir-12181, mmu-mir-12193, mmu-mir-8107, mmu-mir-5615-1, mmu-mir-7661, mmu-mir-3110, mmu-mir-326, mmu-mir-3620, mmu-mir-1956, mmu-mir-3086, mmu-mir-6955, mmu-mir-6361, mmu-mir-7648, mmu-mir-1960, mmu-mir-6915, mmu-mir-8102, mmu-mir-8092, mmu-mir-33, mmu-mir-7017, mmu-mir-27a, mmu-mir-6538, mmu-mir-6951,
mmu-mir-1198, mmu-mir-7081, mmu-mir-3066, mmu-mir-3069, mmu-mir-7678, mmu-mir-6541, mmu-mir-7073, mmu-mir-6899, mmu-mir-1668, mmu-mir-130b, mmu-mir-7012, mmu-mir-6993, mmu-mir-7022, mmu-mir-1934, mmu-mir-760, mmu-mir-6931, mmu-mir-5126, mmu-mir-7004, mmu-mir-1927, mmu-mir-3101, mmu-mir-6546, mmu-mir-7059, mmu-mir-8108, mmu-mir-8104, mmu-mir-6403,
mmu-mir-151, mmu-mir-3473a, mmu-mir-132, mmu-mir-28a, mmu-mir-7219, mmu-mir-7057, mmu-mir-6987, mmu-mir-6910, mmu-mir-7674, mmu-mir-191, mmu-mir-7026, mmu-mir-7117, mmu-mir-7053, mmu-mir-5130, mmu-mir-5046, mmu-mir-1898, mmu-mir-3094, mmu-mir-5123, mmu-mir-7033, mmu-mir-692-1, mmu-mir-196b, mmu-mir-697, mmu-mir-5103, mmu-mir-7679, mmu-mir-7652,
mmu-mir-1938, mmu-mir-7212, mmu-mir-1249, mmu-mir-8106, mmu-mir-705, mmu-mir-6769b, mmu-mir-6984, mmu-mir-7074, mmu-mir-7665, mmu-mir-718, mmu-mir-3091, mmu-mir-320, mmu-mir-23b, mmu-mir-3083b, mmu-mir-7089, mmu-mir-1951, mmu-mir-351, mmu-mir-7658, mmu-mir-5622, mmu-mir-6921, mmu-mir-129b, mmu-mir-7037, mmu-mir-1964, mmu-mir-6399, mmu-mir-106b,
mmu-mir-331, mmu-mir-7007, mmu-mir-378a, mmu-mir-6949, mmu-mir-128-2, mmu-mir-6917, mmu-mir-3572, mmu-mir-12201, mmu-mir-6975, mmu-mir-7035, mmu-mir-6418, mmu-mir-6958, mmu-mir-3473f, mmu-mir-503, mmu-mir-670, mmu-mir-6960, mmu-mir-18a, mmu-mir-7647, mmu-mir-1901, mmu-mir-6959, mmu-mir-6400, mmu-mir-7034, mmu-mir-7021, mmu-mir-12185, mmu-mir-7068,
mmu-mir-7006, mmu-mir-8116, mmu-mir-652, mmu-mir-5112, mmu-mir-101b, mmu-mir-6977, mmu-mir-12199, mmu-mir-7651, mmu-mir-2861, mmu-mir-330, mmu-mir-12192, mmu-let-7c-2, mmu-mir-6965, mmu-mir-7a-2, mmu-mir-3064, mmu-mir-7063, mmu-mir-491, mmu-mir-1929, mmu-mir-292b, mmu-mir-592, mmu-mir-7655, mmu-mir-694, mmu-mir-1190, mmu-mir-6947, mmu-mir-466q,
mmu-mir-6927, mmu-mir-7094-1, mmu-mir-7669, mmu-mir-202, mmu-mir-7052, mmu-mir-3473e, mmu-mir-1958, mmu-mir-3154, mmu-mir-5124a, mmu-mir-6999, mmu-mir-3100, mmu-mir-7014, mmu-mir-6978, mmu-mir-5619, mmu-mir-686, mmu-mir-6988, mmu-mir-3097, mmu-mir-6954, mmu-mir-344h-2, mmu-mir-344-1, mmu-mir-6516, mmu-mir-7657, mmu-mir-6994, mmu-mir-3061, mmu-mir-7020,
mmu-mir-3062, mmu-mir-6989, mmu-mir-6956, mmu-mir-16-1, mmu-mir-148b, mmu-mir-6920, mmu-mir-719, mmu-mir-3076, mmu-mir-7058, mmu-mir-1970b, mmu-mir-6948, mmu-mir-103-1, mmu-mir-7578, mmu-mir-344c, mmu-mir-3088, mmu-mir-6911, mmu-mir-721, mmu-mir-5104, mmu-mir-6236, mmu-mir-6897, mmu-mir-27b, mmu-mir-6952, mmu-mir-183, mmu-mir-146b, mmu-mir-5113,
mmu-mir-3074-1, mmu-mir-6417, mmu-mir-5627, mmu-mir-7047, mmu-mir-16-2, mmu-mir-6967-2, mmu-mir-484, mmu-mir-34b, mmu-mir-1893, mmu-mir-130c, mmu-mir-8105, mmu-mir-680-1, mmu-mir-7226, mmu-mir-5623, mmu-mir-762, mmu-mir-7116, mmu-mir-139, mmu-mir-24-1, mmu-mir-7029, mmu-mir-7051, mmu-mir-7675, mmu-mir-12188, mmu-mir-186, mmu-mir-7077, mmu-mir-15b,
mmu-mir-7672, mmu-mir-6997, mmu-mir-3474, mmu-mir-6907, mmu-mir-6996, mmu-mir-7048, mmu-mir-7118, mmu-mir-709, mmu-mir-195a, mmu-mir-8103, mmu-mir-6896, mmu-mir-1945, mmu-mir-7065, mmu-mir-6985, mmu-mir-8090, mmu-mir-688, mmu-mir-7040, mmu-mir-6946, mmu-mir-7091, mmu-mir-6390, mmu-mir-1931, mmu-mir-218-2, mmu-mir-19b-1, mmu-mir-7050, mmu-mir-674,
mmu-mir-6945, mmu-mir-219a-1, mmu-mir-32, mmu-mir-17, mmu-mir-6359, mmu-mir-130a, mmu-mir-5134, mmu-mir-6397, mmu-mir-3067, mmu-mir-664, mmu-mir-7237, mmu-mir-6957, mmu-mir-423, mmu-mir-1936, mmu-mir-1907, mmu-mir-20a, mmu-mir-1930, mmu-mir-92b, mmu-mir-678, mmu-mir-1904, mmu-mir-5098, mmu-mir-7028, mmu-mir-7676-1, mmu-mir-6367, mmu-mir-342,
mmu-mir-7070, mmu-mir-761, mmu-mir-212, mmu-mir-8097, mmu-mir-872, mmu-mir-3082, mmu-mir-8119, mmu-mir-153, mmu-mir-6938, mmu-mir-1967, mmu-mir-6374, mmu-mir-3084-1, mmu-mir-1932, mmu-mir-219c, mmu-mir-7016, mmu-mir-7030, mmu-mir-9769, mmu-mir-1946b, mmu-mir-29c, mmu-mir-185, mmu-mir-6953, mmu-mir-6923, mmu-mir-5107, mmu-mir-6962, mmu-mir-1903,
mmu-mir-9768, mmu-mir-26b, mmu-mir-6939, mmu-mir-3473g, mmu-mir-26a-1, mmu-mir-6376, mmu-mir-687, mmu-mir-707, mmu-mir-361, mmu-mir-704, mmu-mir-8099-1, mmu-mir-6930, mmu-mir-8098, mmu-mir-6916, mmu-mir-6968, mmu-mir-7681, mmu-mir-9718, mmu-mir-1955, mmu-mir-343, mmu-mir-6986, mmu-mir-5129, mmu-mir-7a-1, mmu-mir-140, mmu-mir-1942, mmu-mir-7042,
mmu-mir-499, mmu-mir-7078, mmu-mir-6964, mmu-mir-103-2, mmu-mir-7039, mmu-mir-7667, mmu-mir-3960, mmu-mir-497a, mmu-mir-701, mmu-mir-1902, mmu-mir-7036b, mmu-mir-6961, mmu-mir-7235, mmu-mir-12180, mmu-mir-6387, mmu-mir-3103, mmu-mir-7023, mmu-mir-6537, mmu-mir-5121, mmu-mir-6970, mmu-mir-207, mmu-mir-1896, mmu-mir-7650, mmu-mir-101a, mmu-mir-30c-1,
mmu-mir-7067, mmu-mir-702, mmu-mir-129-2, mmu-mir-7663, mmu-mir-8096, mmu-mir-6366, mmu-mir-7666, mmu-mir-3471-2, mmu-mir-6992, mmu-mir-7079, mmu-mir-3074-2, mmu-mir-6940, mmu-mir-877, mmu-mir-7654, mmu-mir-6926, mmu-mir-7009, mmu-mir-574, mmu-mir-8113, mmu-mir-1894, mmu-mir-7019, mmu-mir-5618, mmu-mir-6407, mmu-mir-223, mmu-mir-5125, mmu-mir-681,
mmu-mir-15a, mmu-mir-6935, mmu-mir-12196, mmu-mir-6902, mmu-mir-7682, mmu-mir-7686, mmu-mir-92a-1, mmu-mir-7224, mmu-mir-8115, mmu-mir-290b, mmu-mir-93, mmu-mir-3971, mmu-mir-7013, mmu-mir-6928, mmu-mir-6979, mmu-let-7i, mmu-mir-26a-2, mmu-mir-345, mmu-mir-7002, mmu-mir-7060, mmu-mir-1966, mmu-mir-6944, mmu-mir-3077, mmu-mir-5116, mmu-mir-344e,
mmu-mir-1970c, mmu-mir-3112, mmu-mir-7046, mmu-mir-3102, mmu-mir-29a, mmu-mir-3473d, mmu-mir-1933, mmu-mir-6933, mmu-mir-7031, mmu-mir-6990, mmu-mir-7087, mmu-mir-6967-1, mmu-mir-3084-2, mmu-mir-6942, mmu-mir-193a, mmu-mir-7227, mmu-mir-3547, mmu-mir-7676-2, mmu-mir-301a, mmu-mir-8111, mmu-mir-344d-3, mmu-mir-5136, mmu-mir-8118, mmu-mir-12197, mmu-mir-7064,
mmu-mir-7668, mmu-mir-3109, mmu-mir-546, mmu-mir-8120, mmu-mir-12178, mmu-mir-181d, mmu-mir-199b, mmu-mir-7656, mmu-mir-7088, mmu-mir-6904, mmu-mir-5100, mmu-mir-3092, mmu-mir-6974, mmu-let-7b, mmu-mir-30d, mmu-mir-425, mmu-mir-5104b, mmu-mir-5710, mmu-mir-6908, mmu-mir-8093, mmu-mir-7677, mmu-mir-7115, mmu-mir-1843a, mmu-mir-128-1, mmu-mir-7061,
mmu-mir-700, mmu-mir-6414, mmu-mir-6386, mmu-mir-322, mmu-mir-3068, mmu-mir-6905, mmu-mir-874, mmu-mir-6919, mmu-mir-3965, mmu-mir-497b, mmu-mir-21a, mmu-mir-23a, mmu-mir-3075, mmu-mir-6539, mmu-mir-7005, mmu-mir-344h-1, mmu-mir-7066, mmu-mir-19a, mmu-mir-6980, mmu-mir-8112, mmu-mir-466k, mmu-mir-6901, mmu-mir-129-1, mmu-mir-1950, mmu-mir-29b-1,
mmu-mir-706, mmu-mir-30e, mmu-mir-155, mmu-mir-7001, mmu-mir-34c, mmu-mir-7688, mmu-mir-208a, mmu-mir-6950, mmu-mir-7032, mmu-mir-6900, mmu-mir-6912, mmu-mir-5620, mmu-mir-7027, mmu-mir-6898, mmu-mir-7075, mmu-mir-22, mmu-mir-12184, mmu-mir-338, mmu-mir-3098, mmu-mir-6976, mmu-mir-7054, mmu-mir-5131, mmu-mir-7085, mmu-mir-7659, mmu-mir-1982,
mmu-mir-126a, mmu-mir-181c, mmu-mir-6936, mmu-mir-6973a, mmu-mir-301b, mmu-mir-24-2, mmu-mir-6924, mmu-mir-12187, mmu-mir-107, mmu-mir-7015, mmu-mir-7038, mmu-mir-3087, mmu-mir-210

microRNA set: Erg
